HAND1 (heart and neural crest derivatives expressed 1)
Homo sapiens, ChEA3 tissue library, breast

Content: genes co-expressed with the factor in samples of this tissue

Co-expressed genes (300):
ASCL5, GEMIN2P1, DNAJC19P2, DUX4L12, TRMT112P7, POU5F1P2, EEF1DP8, TBC1D3P6, IPPKP1, RP11-357G3.1, RP11-64C12.9, VGLL2, OR9G9, RP11-31H15.2, RP11-359P18.8, RFKP1, RP11-368M16.5, CSTP1, RP11-85L21.5, AHCYP4, PIK3R5, OR6C3, SLC47A1P1, AC092568.1, RP11-453D16.1,
COX11P1, SPATA3, H2ACP1, RP11-260A9.1, AP000350.7, GS1-388B5.5, SRIP1, OR2W5, ZFYVE9P2, RP11-468E2.6, OR13C6P, KRTAP23-1, OR1L8, LRRC14, ABT1P1, CRIPTOP7, RP11-34H11.3, UBA52P5, RPS12P27, RP11-5P18.11, AZIN2, SNX18P27, RP5-1025A1.2, CEACAMP3, THAP7,
OR7G1, CDK2AP2P2, AP000457.2, IGHVII-30-1, UBQLN4P1, CCKAR, NPFF, RP11-332G1.1, OR1M4P, MARK2P14, OR10G3, RP11-314A15.2, PRLHR, GJD3, IGLV3-30, MTCO2P24, CTD-2509G16.1, RP11-261B23.1, PAWRP1, CHCHD2P8, FMO8P, ITGB7, RP11-59K5.1, H2AZP1, SAPCD2P2,
RP11-793H13.10, MTND1P26, IGHVII-31-1, TMEM247, RP4-657M3.2, GGN, TRBVB, GS1-388B5.4, OR5M12P, SALL4P5, OR2S1P, EEF1GP7, PCDHA2, TNP1, IGLCOR22-2, TREHP1, RP11-467D10.2, RP11-326L9.2, RP11-218C23.1, RPS2P28, RP11-876N24.1, AC006499.3, SPMIP10, RP11-73M18.11, RP11-438F14.10,
PDX1, KLHL18, BUB1B-PAK6, Z84721.4, RP5-879K22.1, SPHKAP, MYBBP1A, MAF, OR2G2, WI2-2334D6.1, OR2G6, HCRTR1, RP11-812E19.5, IFNWP2, RP11-340I6.4, RSPO3, RP11-379K17.2, REG3A, HTR6, SMARCD1, RP11-123G9.1, RP1-31B8.1, CDRT15P1, ANKRD54P1, MTCO1P51,
ENTR1P2, FRMD1, NIPA2P5, MYH7, PEX16, SLC22A2, KLK1, RP11-670N15.2, RP11-74M13.6, CROCCP1, RP11-467H10.1, LL0XNC01-116E7.1, CH17-248H7.3, DND1P1, RP11-677O4.4, CCR9, CAPNS1P1, RPL7P43, CIMAP2, OR2W4P, ATP6V1G1P3, DUX4, ANHX, ITLN2, SPATA31D2P,
CTF1, GLULP6, AC104389.32, RPL7AP65, PCDHA12, RP11-259G18.1, OR8J3, SLC6A21P, TUBA3GP, ZDHHC19, RP11-613F7.1, AC018641.7, GUCY2F, RP5-1119A7.11, RHBDL3, HIRAP1, VDAC2P3, DAZAP2P1, SLC35G4, BTG1P1, CAP1P2, CHRNA6, OGFOD2, MAST4, CTBP2P6,
MUL1, RP11-3M1.3, BCRP4, RBM17P2, SAPCD2P4, PCDHA8, RP11-764I5.1, RP3-407E4.4, HMGN2P35, POM121L14P, DRC2, NIFKP9, IFT70A, RP11-368M16.9, RP1-172N19.4, AC004069.1, SGCZ, MTND4P1, CHCHD2P4, RP5-1121H13.1, CCL3P1, OR4G1P, RP11-536C10.12, NUP210P2, AC005014.5,
RPL35AP19, THRAP3P1, C5orf52, ELFN1, RP11-93I21.2, PRDM12, NPM1P2, RP11-958J22.2, PCDHA9, TNIP2, IQCF5, RP11-123N4.4, RP11-12A20.7, RP1-28C20.1, RP1-137F1.3, RP11-22N12.2, FAM182B, NMRK2, STX1B, NAGPA, LL0XNC01-221F2.2, RP5-837I24.1, CENPUP1, TCEA1P3, RP11-385N17.3,
LCE1E, GPR79P, KATNBL1P1, RP11-85D18.1, MTCO2P33, RP11-471N19.1, GRID2, MYNN, FAM90A20, CLEC4M, RP11-96J15.1, SLC35E1P1, ZNF513, KCNIP3, TRIM15, SLC45A1, AC027612.4, SCMH1, LUC7L, DUSP2, TOB2, GRIN3A, SMAD7, TMEM202, KLHL22,
AP001258.5, TMCO5B, IGLV3-32, LA16C-60G3.7, GPS2P2, CTD-2192J16.20, MTND2P4, RP11-613H2.1, SNRPCP11, RP11-294C11.5, OR5C1, ANKRD30BP3, AC092646.1, YJU2, GORAB, RP11-449I17.9, PRLH, H2BC14, LPAR2, RP11-30M20.1, SYNE3, RPL5P33, ABCF2P1, RP11-174O3.3, LMAN2,
THEMIS3P, PABPN1L, IGKV1OR2-1, OTOP1, LL0YNC03-29C1.1, JMJD7, KLHDC8A, RP11-100G15.7, S1PR5, PMPCAP1, RTL4, RP11-367O10.1, THAP4, CH507-236L23.2, CH507-338C24.2, RP11-536C10.11, CD1B, RAB19, PRKAG3, RP11-146E23.2, RP11-211A18.2, PTH, IGHV3-30-2, RP11-286N22.8, DEFB133
